COPS2 (Homo sapiens): relations recorded in curated interaction databases

COPS2 interacts with ABCA1 (BioGRID) [PMID 19268428, 27017521]; ABRAXAS2 (IntAct) [PMID 19214193]; ACIN1 (BioGRID) [PMID 35831314]; AGRN (BioGRID) [PMID 29872149]; AHCYL1 (BioGRID) [PMID 35831314]; AMBRA1 (BioGRID) [PMID 30166453]; ANAPC1 (BioGRID) [PMID 19535905]; ANAPC4 (BioGRID) [PMID 19535905]; ANKRD39 (BioGRID) [PMID 33961781]; APBB1 (IntAct) [PMID 24284412]; APBB3 (IntAct/BioGRID) [PMID 28514442, 33961781]; APPBP2 (IntAct/BioGRID) [PMID 26186194, 28514442, 33961781]; AR (BioGRID) [PMID 17356171]; ASB6 (BioGRID) [PMID 33961781]; ATP5F1A (BioGRID) [PMID 35831314]; BABAM1 (IntAct) [PMID 19214193]; BAP1 (BioGRID) [PMID 35446349]; BASP1 (BioGRID) [PMID 35831314]; BRD4 (BioGRID) [PMID 32416067]; BTBD1 (IntAct/BioGRID) [PMID 26186194, 28514442, 33961781]; BTBD2 (IntAct/BioGRID) [PMID 26186194, 28514442, 33961781]; C9orf78 (BioGRID) [PMID 35241646]; CAPZB (BioGRID) [PMID 35271311]; CAVIN1 (BioGRID) [PMID 35831314]; CAVIN2 (BioGRID) [PMID 35831314].
COPS2 interacts with CCNF (BioGRID) [PMID 36114006]; CDC16 (BioGRID) [PMID 19535905]; CDC5L (IntAct/BioGRID) [PMID 31413325, 35831314]; CEP170P1 (IntAct/BioGRID) [PMID 26496610]; CFTR (IntAct) [PMID 36012204]; COP1 (BioGRID) [PMID 12466024, 19295130]; COPS3 (IntAct/DIP/BioGRID/HPRD) [PMID 9535219, 10903862, 11285227, 11337588, 11967155, 16036220 and 18 more]; COPS4 (BIND/IntAct/DIP/BioGRID/HPRD) [PMID 9535219, 11285227, 11337588, 12615944, 16045761, 19214193 and 15 more]; COPS5 (IntAct/DIP/BioGRID/HPRD) [PMID 9535219, 10903862, 11285227, 11337588, 15304329, 16045761 and 22 more]; COPS6 (BIND/IntAct/DIP/BioGRID/HPRD) [PMID 9535219, 10903862, 11285227, 11337588, 12615944, 16045761 and 17 more]; COPS7A (IntAct/DIP/BioGRID/HPRD) [PMID 9535219, 10903862, 11285227, 11337588, 12628923, 19214193 and 13 more]; COPS7B (IntAct/DIP/BioGRID) [PMID 20399188, 22863883, 22939629, 26186194, 26344197, 27173435 and 6 more]; COPS8 (IntAct/DIP/BioGRID/HPRD) [PMID 9535219, 9707402, 11285227, 11337588, 11967155, 15304329 and 15 more]; COPS9 (BioGRID) [PMID 26456823, 33961781]; CPSF1 (BioGRID) [PMID 18173839]; CRBN (IntAct/DIP/BioGRID) [PMID 24292625, 27029275]; CREBBP (IntAct/BioGRID) [PMID 23441852]; CSNK2A1 (BioGRID) [PMID 12628923, 16045761]; CSNK2A2 (BioGRID) [PMID 35271311]; CT45A5 (BioGRID) [PMID 33961781]; CUL1 (IntAct/BioGRID) [PMID 11337588, 11967155, 16036220, 16045761, 21145461, 26976604 and 2 more]; CUL2 (IntAct/BioGRID) [PMID 11967155, 21145461, 22013077, 26186194, 26976604, 28514442 and 3 more]; CUL3 (IntAct/DIP/BioGRID) [PMID 16045761, 19295130, 21145461, 26976604, 27029275, 28514442 and 4 more]; CUL4A (IntAct/DIP/BioGRID/HPRD) [PMID 11337588, 16964240, 18606781, 19295130, 21145461, 25349427 and 9 more]; CUL4B (IntAct/BioGRID) [PMID 16861906, 21145461, 24981860, 26186194, 26496610, 28514442 and 3 more].
COPS2 interacts with CUL5 (IntAct/BioGRID/HPRD) [PMID 11337588, 21145461, 31253590, 32047038]; DCAF1 (BioGRID) [PMID 33355139, 33961781, 35831314]; DCAF11 (IntAct/BioGRID) [PMID 19295130, 26186194, 28514442, 33961781]; DCAF4 (IntAct/BioGRID) [PMID 26186194, 28514442, 33961781]; DCAF4L2 (BioGRID) [PMID 26186194, 27158335]; DCAF6 (BioGRID) [PMID 26186194, 33961781]; DCAF8 (BioGRID) [PMID 19295130]; DCUN1D1 (IntAct/BioGRID) [PMID 21145461]; DDA1 (BioGRID) [PMID 19295130]; DDB1 (IntAct/DIP/BioGRID) [PMID 16949367, 16964240, 19214193, 22767593, 27029275, 35271311 and 1 more]; DDB2 (IntAct/BioGRID) [PMID 12732143, 16260596, 19295130, 26186194, 28514442, 33961781]; DENR (IntAct/BioGRID) [PMID 28514442, 33961781]; DET1 (IntAct/BioGRID) [PMID 28514442, 33961781]; DNAJA1 (BioGRID) [PMID 35831314]; DNMT1 (BioGRID) [PMID 29691401]; DOCK7 (BioGRID) [PMID 35831314]; DTL (BioGRID) [PMID 16861906]; DYNLL1 (BioGRID) [PMID 35831314]; EEF1D (BioGRID) [PMID 35831314]; EEF1G (BioGRID) [PMID 35831314]; EGLN3 (BioGRID) [PMID 26972000]; EHBP1L1 (BioGRID) [PMID 22939629]; EIF3E (BioGRID) [PMID 16045761]; ELOB (BioGRID) [PMID 31253590]; EP300 (IntAct/BioGRID) [PMID 23441852].
COPS2 interacts with EPB41L1 (BioGRID) [PMID 22863883]; EPB41L2 (BioGRID) [PMID 35831314]; ERCC3 (BioGRID) [PMID 17438371]; ERCC8 (BioGRID) [PMID 12732143, 29531219, 34581821]; FBXL14 (IntAct/BioGRID) [PMID 28514442, 33961781]; FBXL5 (IntAct/BioGRID) [PMID 28514442, 33961781]; FBXO11 (BioGRID) [PMID 33961781]; FBXO17 (IntAct/BioGRID) [PMID 26186194, 28514442, 33961781]; FBXO42 (BioGRID) [PMID 36129980]; FBXO6 (IntAct/BioGRID) [PMID 22268729, 26186194, 30833792]; FBXO7 (IntAct/BioGRID) [PMID 26186194, 28514442, 33961781]; FBXW4 (BioGRID) [PMID 23658844]; FEM1B (IntAct/BioGRID) [PMID 26186194, 28514442, 33961781]; FNBP1 (BioGRID) [PMID 35831314]; GAPDH (IntAct) [PMID 24421388]; GAPVD1 (BioGRID) [PMID 22939629]; GFER (IntAct/BioGRID/HPRD) [PMID 15304329]; GPS1 (BIND/IntAct/DIP/BioGRID/HPRD) [PMID 9535219, 10903862, 11114242, 11285227, 11337588, 12615944 and 18 more]; GRB2 (BioGRID) [PMID 35831314]; GRK5 (BioGRID) [PMID 22952844]; GTF2H2 (BioGRID) [PMID 17438371]; H3-3A (BioGRID) [PMID 35831314]; H3-3B (BioGRID) [PMID 35831314]; H3C1 (BioGRID) [PMID 17339334]; H3C10 (BioGRID) [PMID 17339334].
COPS2 interacts with H3C11 (BioGRID) [PMID 17339334]; H3C12 (BioGRID) [PMID 17339334]; H3C2 (BioGRID) [PMID 17339334]; H3C3 (BioGRID) [PMID 17339334]; H3C4 (BioGRID) [PMID 17339334]; H3C6 (BioGRID) [PMID 17339334]; H3C7 (BioGRID) [PMID 17339334]; H3C8 (BioGRID) [PMID 17339334]; H4C1 (BioGRID) [PMID 17339334]; H4C11 (BioGRID) [PMID 17339334]; H4C12 (BioGRID) [PMID 17339334]; H4C13 (BioGRID) [PMID 17339334]; H4C14 (BioGRID) [PMID 17339334]; H4C15 (BioGRID) [PMID 17339334]; H4C16 (BioGRID) [PMID 17339334]; H4C2 (BioGRID) [PMID 17339334]; H4C3 (BioGRID) [PMID 17339334]; H4C4 (BioGRID) [PMID 17339334]; H4C5 (BioGRID) [PMID 17339334]; H4C6 (BioGRID) [PMID 17339334]; H4C8 (BioGRID) [PMID 17339334]; H4C9 (BioGRID) [PMID 17339334]; HADHA (BioGRID) [PMID 35831314]; HADHB (BioGRID) [PMID 35831314]; HSP90AB1 (BioGRID) [PMID 35831314].
COPS2 interacts with HSPA1A (BioGRID) [PMID 32687490]; HSPA1B (BioGRID) [PMID 32687490]; HSPA5 (BioGRID) [PMID 35831314]; HSPA6 (BioGRID) [PMID 35831314]; HSPA7 (BioGRID) [PMID 32687490]; HUWE1 (IntAct) [PMID 19214193]; IBTK (BioGRID) [PMID 25882842]; IKBKE (IntAct) [PMID 17353931]; ING1 (BioGRID) [PMID 17929852]; ING2 (BioGRID) [PMID 17929852]; IP6K1 (BioGRID) [PMID 25349427]; IRF5 (BioGRID) [PMID 29339435]; IRF8 (IntAct/BioGRID/HPRD) [PMID 10991940, 21903422]; IRS2 (BioGRID) [PMID 22939629]; JUN (IntAct/BioGRID) [PMID 16045761, 25609649]; KDM1A (BioGRID) [PMID 26344197]; KHDRBS1 (BioGRID) [PMID 35831314]; KIFBP (BioGRID) [PMID 35831314]; KLHDC3 (IntAct/BioGRID) [PMID 26186194, 28514442, 33961781]; KLHL10 (IntAct/BioGRID) [PMID 28514442, 33961781]; KLHL12 (IntAct) [PMID 30190310]; KLHL13 (IntAct/BioGRID) [PMID 19615732, 21145461]; KLHL18 (BioGRID) [PMID 33961781]; KLHL24 (BioGRID) [PMID 33961781]; KLHL8 (BioGRID) [PMID 33961781].
COPS2 interacts with KPNA1 (BioGRID) [PMID 35831314]; KPNA3 (BioGRID) [PMID 35831314]; KPNA6 (BioGRID) [PMID 35831314]; KPNB1 (BioGRID) [PMID 35831314]; KRT10 (BioGRID) [PMID 7776974]; LMNA (BioGRID) [PMID 35271311]; LRR1 (IntAct/BioGRID) [PMID 19295130, 26186194, 28514442, 33961781]; LRRK2 (IntAct) [PMID 31046837]; MACROH2A1 (BioGRID) [PMID 35831314]; MAFB (BioGRID) [PMID 31822558]; MAP1B (BioGRID) [PMID 35831314]; MAP3K10 (BioGRID) [PMID 15062575]; MAPK8 (HPRD) [PMID 10585392]; MAPT (IntAct) [PMID 35063084]; MAX (BIND) [PMID 12808131]; MED23 (BioGRID) [PMID 17438371]; MED4 (BioGRID) [PMID 17438371]; MYC (BIND) [PMID 12808131]; MYH9 (BioGRID) [PMID 35831314]; NAP1L1 (BioGRID) [PMID 17339334]; NCKIPSD (BioGRID) [PMID 35831314]; NCOR1 (BioGRID) [PMID 10877839]; NDUFV1 (IntAct) [PMID 32814053]; NEDD8 (IntAct/DIP/BioGRID) [PMID 16503656, 21145461, 27029275]; NFKBIA (IntAct/BioGRID) [PMID 17318178].
COPS2 interacts with NHERF2 (BioGRID) [PMID 33961781]; NIF3L1 (BioGRID) [PMID 12522100]; NPM1 (BioGRID) [PMID 17438371]; NR0B1 (BioGRID/HPRD) [PMID 10713076]; NR2F1 (BioGRID/HPRD) [PMID 10207062]; NT5C2 (BioGRID) [PMID 35831314]; NUCKS1 (BioGRID) [PMID 26344197]; OGT (BioGRID) [PMID 32994395]; PAAF1 (IntAct) [PMID 19214193]; PFKFB2 (BioGRID) [PMID 22939629]; PGRMC2 (HPRD) [PMID 12522100]; PHAX (BioGRID) [PMID 35831314]; PHIP (BioGRID) [PMID 29089422]; PLAAT2 (BioGRID) [PMID 33961781]; PLCG1 (BioGRID) [PMID 35831314]; PMPCA (BioGRID) [PMID 22939629]; POLR2A (BioGRID) [PMID 35831314]; PPM1G (BioGRID) [PMID 35831314]; PRAME (BioGRID) [PMID 26186194, 33961781]; PRKD1 (BioGRID) [PMID 12628923]; PRKN (BioGRID) [PMID 35256949]; PRPF8 (BioGRID) [PMID 35831314]; PSMA6 (BioGRID) [PMID 19535905]; PSMA7 (IntAct) [PMID 19214193]; PSMC1 (IntAct/BioGRID) [PMID 19214193, 19535905].
COPS2 interacts with PSMC2 (IntAct) [PMID 19214193]; PSMC3 (IntAct/BioGRID) [PMID 19214193, 19535905]; PSMC4 (IntAct) [PMID 19214193]; PSMC5 (IntAct/BioGRID) [PMID 19214193, 19535905]; PSMD1 (IntAct) [PMID 19214193]; PSMD10 (IntAct) [PMID 19214193]; PSMD11 (IntAct/BioGRID) [PMID 19214193, 32296183]; PSMD12 (IntAct) [PMID 19214193]; PSMD14 (IntAct) [PMID 19214193]; PSMD2 (IntAct) [PMID 19214193]; PSMD3 (IntAct) [PMID 19214193]; PSMD5 (IntAct/BioGRID) [PMID 19214193, 19535905]; PSMD6 (IntAct) [PMID 19214193]; PSMD7 (IntAct) [PMID 19214193]; PXDNL (BioGRID) [PMID 33961781]; RAB40A (BioGRID) [PMID 33961781]; RAB5C (IntAct/BioGRID) [PMID 26496610]; RARA (BioGRID/HPRD) [PMID 10207062, 17438371]; RBBP4 (BioGRID) [PMID 35831314]; RBBP7 (BioGRID) [PMID 35831314]; RBX1 (IntAct/DIP/BioGRID) [PMID 27029275, 30349055, 35831314]; RECQL4 (BioGRID) [PMID 29229926]; RHOBTB1 (BioGRID) [PMID 31871319]; RHOBTB2 (BioGRID) [PMID 31871319]; RND1 (BioGRID) [PMID 30797814].
COPS2 interacts with RNF103 (BioGRID) [PMID 32614325]; RNF170 (BioGRID) [PMID 32614325]; RNF20 (IntAct) [PMID 19214193]; RO60 (BioGRID) [PMID 35831314]; RPL11 (BioGRID) [PMID 35831314]; RPS23 (BioGRID) [PMID 35831314]; RPS3A (BioGRID) [PMID 35831314]; RXRA (HPRD) [PMID 7776974]; SENP8 (BioGRID) [PMID 23408908]; SEPHS1 (BioGRID) [PMID 22939629]; SEPTIN2 (BioGRID) [PMID 22939629]; SIN3A (BioGRID) [PMID 10207062, 15173382, 35831314]; SIN3B (BioGRID) [PMID 15173382]; SKP2 (IntAct/BioGRID) [PMID 28514442, 33961781]; SLAIN2 (BioGRID) [PMID 22939629]; SNAI1 (IntAct) [PMID 19411070]; SNRNP200 (BioGRID) [PMID 35831314]; SNRNP40 (BioGRID) [PMID 35831314]; SOCS2 (BioGRID) [PMID 28883622]; SOSTDC1 (BioGRID) [PMID 32801337]; SPOP (IntAct/DIP) [PMID 27029275]; STK11 (IntAct/BioGRID) [PMID 32707033, 34591612]; SYCE3 (IntAct/BioGRID) [PMID 28514442, 33961781]; SYT2 (BioGRID) [PMID 33961781]; TAF1 (BIND) [PMID 12808131].
COPS2 interacts with THRA (BioGRID/HPRD) [PMID 10207062, 10877839]; THRAP3 (BioGRID) [PMID 35831314]; THRB (BioGRID/HPRD) [PMID 7776974, 10207062]; TIPARP (BioGRID) [PMID 35439318]; TNPO1 (BioGRID) [PMID 35831314]; TP53 (BioGRID/HPRD) [PMID 11285227, 16045761, 35831314]; TRIM13 (BioGRID) [PMID 32614325]; TRIM25 (BioGRID) [PMID 29117863]; TRIM28 (BioGRID) [PMID 29955894]; TRIM67 (BioGRID) [PMID 36215168]; TRIP11 (BioGRID) [PMID 17438371]; TRMT10C (BioGRID) [PMID 35831314]; TUBA1A (BioGRID) [PMID 35831314]; TUBA1B (BioGRID) [PMID 35831314]; TUBB4B (BioGRID) [PMID 35831314]; TULP3 (BioGRID) [PMID 33187986]; UBE2M (IntAct/BioGRID) [PMID 28514442, 28581483, 33961781]; UIMC1 (IntAct/BioGRID) [PMID 19615732]; USP9X (BioGRID) [PMID 35831314]; USP9Y (IntAct) [PMID 19214193]; VARS1 (BioGRID) [PMID 35831314]; VDR (BioGRID) [PMID 10877839]; VIRMA (BioGRID) [PMID 29507755]; WBP11 (BioGRID) [PMID 35831314]; WDR6 (BioGRID) [PMID 35831314].
COPS2 interacts with WDTC1 (BioGRID) [PMID 33961781]; WFS1 (IntAct) [PMID 32814053]; WRAP73 (IntAct/BioGRID) [PMID 17353931]; ZNF446 (IntAct/BioGRID) [PMID 32296183]; ZRANB1 (BioGRID) [PMID 35944360].
COPS2 is affected by zinc(2+) (IntAct) [PMID 14681455].
COPS2 is in a complex with COPS3 (IntAct/CORUM) [PMID 9535219, 11285227, 12732143, 14681455]; COPS4 (IntAct/CORUM) [PMID 9535219, 11285227, 12732143, 14681455]; COPS5 (IntAct/CORUM) [PMID 9535219, 11285227, 12732143, 14681455]; COPS6 (IntAct/CORUM) [PMID 9535219, 11285227, 12732143, 14681455]; COPS7A (IntAct/CORUM) [PMID 9535219, 11285227, 12732143, 14681455]; COPS7B (IntAct) [PMID 14681455]; COPS8 (IntAct/CORUM) [PMID 9535219, 11285227, 12732143, 14681455]; CUL4A (CORUM) [PMID 12732143]; CUL4B (CORUM) [PMID 16861906]; DDB1 (CORUM) [PMID 12732143, 16861906]; DDB2 (CORUM) [PMID 12732143]; DTL (CORUM) [PMID 16861906]; ERCC8 (CORUM) [PMID 12732143]; GPS1 (IntAct/CORUM) [PMID 9535219, 11285227, 12732143, 14681455, 16861906]; POLR2A (CORUM) [PMID 12732143]; RBX1 (CORUM) [PMID 12732143]; TP53 (CORUM) [PMID 11285227].